Organism: Arabidopsis thaliana
Source: Gene Ontology annotations
Aspect: cellular component
Evidence codes: IBA biological aspect of ancestor; IEA electronic annotation

Genes annotated directly (3):
- AT1G75510: part of, IEA; IBA
- AT3G52270: part of, IEA; IBA
- RAP74: part of, IBA

GO term: transcription factor TFIIF complex
A general transcription initiation factor which in humans consists of a heterodimer of an alpha and a beta subunit. Helps recruit RNA polymerase II to the initiation complex and promotes translation elongation.
Identifier: GO:0005674
Parent terms: is a RNA polymerase II transcription regulator complex; part of RNA polymerase II, holoenzyme
